Organism: Homo sapiens
Source: Gene Ontology annotations
Aspect: biological process
Evidence codes: ISS sequence or structural similarity

Genes annotated directly (1):
- MIR10A (microRNA 10a): involved in, ISS

GO term: negative regulation of cell proliferation in bone marrow
Any process that stops, prevents or reduces the frequency, rate or extent of cell proliferation in bone marrow.
Identifier: GO:1903769
Synonyms: down regulation of bone marrow cell proliferation; down regulation of cell proliferation in bone marrow; down-regulation of bone marrow cell proliferation; down-regulation of cell proliferation in bone marrow; downregulation of bone marrow cell proliferation; downregulation of cell proliferation in bone marrow
Parent terms: is a negative regulation of cell population proliferation; is a regulation of cell proliferation in bone marrow
Regulates: negatively regulates cell proliferation in bone marrow
